GO term: axon regeneration
Species: Caenorhabditis elegans
Database: Gene Ontology annotations
Description: The regrowth of axons following their loss or damage.
Identifier: GO:0031103
Parent terms: is a neuron projection regeneration; is a response to axon injury; is a axon development
Child terms with annotated genes: sprouting of injured axon (1)
Aspect: biological process
Evidence codes: IDA direct assay; IGI genetic interaction; IMP mutant phenotype

Genes annotated directly (11):
- dlk-1 (Mitogen-activated protein kinase kinase kinase dlk-1): involved in, IGI with mlk-1 (happens during WBls:0000109; occurs in GABAergic neuron) PMID:21670305; IGI with kgb-1, mek-1 (happens during WBls:0000109; occurs in GABAergic neuron) PMID:21670305; IGI with mkk-4 (happens during WBls:0000109; occurs in GABAergic neuron) PMID:21670305; IGI with svh-2 PMID:22388962
- ced-10 (Ras-related protein ced-10): involved in, IMP PMID:18296652
- mkk-4 (MAP kinase kinase mkk-4): involved in, IGI with mlk-1 (happens during WBls:0000109) PMID:21670305; IGI with dlk-1 (happens during WBls:0000109) PMID:21670305
- fkh-9 (Forkhead transcription factor fkh-9): involved in, IGI with daf-2 PMID:26675724
- cebp-1 (CCAAT/enhancer-binding protein homolog 1): involved in, IGI with vhp-1 (happens during WBls:0000109; occurs in GABAergic neuron) PMID:21670305; IMP (happens during WBls:0000109; occurs in GABAergic neuron) PMID:21670305
- svh-1 (Serine protease svh-1): involved in, IGI with mlk-1, svh-2 PMID:22388962; IGI with svh-2 PMID:22388962; IMP (occurs in motor neuron) PMID:22388962; IMP PMID:25464847
- rhgf-1 (Guanine nucleotide exchange factor): involved in, IDA PMID:25359212
- mig-10 (Abnormal cell migration protein 10): involved in, IMP PMID:18296652
- svh-2 (Tyrosine-protein kinase receptor svh-2): involved in, IGI with mlk-1 PMID:22388962; IGI with mlk-1, svh-1 PMID:22388962; IGI with dlk-1 PMID:22388962; IGI with svh-1 PMID:22388962; 1 more
- mlk-1 (Mitogen-activated protein kinase kinase kinase mlk-1): involved in, IGI with dlk-1 (happens during WBls:0000109; occurs in GABAergic neuron) PMID:21670305; IGI with dlk-1 (happens during WBls:0000109) PMID:21670305; IGI with pmk-3 (happens during WBls:0000109; occurs in GABAergic neuron) PMID:21670305; IGI with mkk-4 (happens during WBls:0000109; occurs in GABAergic neuron) PMID:21670305; 2 more
- pmk-3 (Mitogen-activated protein kinase pmk-3;mitogen-activated protein kinase): involved in, IGI with mlk-1 (happens during WBls:0000109) PMID:21670305
